Gene list: ZNF267 human tf ARCHS4 coexpression
Species: Homo sapiens
Database: Enrichr library ARCHS4 TFs Coexp
Set type: genes whose expression correlates most with the named gene across public RNA-seq samples
Resource: http://amp.pharm.mssm.edu/archs4

Genes (299):
AC013444.1 ACSL1 ADGRE1 ADGRE2 ADORA2A ADPRH AHR AKAP13 AMPD3 AOAH APOL6 AQP9 ARAP2 ATP11B ATP13A3 ATP2B1 BACH1 BAZ1A BCL3 BIRC3 BMAL1 C3AR1 C5AR1 CASP4 CCL3L3
CCR1 CCR5 CCRL2 CD274 CD300E CD300LB CD4 CD40 CD48 CD53 CD68 CD80 CD83 CD86 CEBPB CFLAR CH507-9B2.1 CHD1 CHST11 CLEC4D CLEC4E CLEC6A CLEC7A CMTM6 CSF2RB
CSGALNACT2 CSRNP1 CTSS CTSZ CXCL3 CXCL8 CYBB CYLD CYTH1 CYTIP DDX3X DDX60 DDX60L DENND5A DMXL2 DOCK10 DOCK2 DOCK8 DRAM1 DSE DUSP2 DUSP5 EDEM1 EHD1 EIF2AK3
ELF1 ELL EMILIN2 EPSTI1 ETV3 EVI2A EXOC8 FCAR FCER1G FCGR2B FCGR2C FDCSP FGL2 FLVCR2 FNIP2 FOSL2 FPR2 GADD45B GBP1 GBP2 GBP4 GBP5 GCA GCNT1P3 GK
GNA13 GPCPD1 GPR132 GPR65 GPR84 HAPSTR1 HCAR2 HCAR3 HCK HCLS1 HLA-DRB1 HLX HMGN1P2 ICAM1 IER3 IER5 IFI30 IFIH1 IFNGR2 IGSF6 IL10RA IL1A IL1B IL1RN IL6R
INSIG1 IQGAP1 IRAK2 IRAK3 IRF1 IRF4 IRF5 ITGAX ITSN2 JMJD1C KBTBD8 KDM6B KDM7A KIAA0040 KMO LACTB LAP3 LAPTM5 LCP1 LCP2 LHFPL2 LILRB1 LILRB2 LILRB3 LILRB4
LIPN LITAF LONRF3 LPXN LRCH1 LRRC37A15P LRRK2 LY75 LY96 LYN LYST MALT1 MAP3K2 MAP3K8 MCL1 MCOLN2 METRNL MPEG1 MS4A7 MSC MTND5P32 MX2 MXD1 MYO1G MYO9B
N4BP1 NAMPT NAMPTP1 NAP1L4P1 NBN NCF2 NCKAP1L NFKB1 NFKB2 NFKBID NFKBIE NFKBIZ NIBAN1 NINJ1 NLRC4 NLRP3 NOD2 NPL NR3C1 NR4A3 OAS2 OGFRL1 OLR1 OSM PARP14
PCF11 PDE4B PELI1 PFKFB3 PIK3AP1 PIK3R5 PILRA PIM3 PLA2G7 PLAUR PLEK PLEKHO1 PLEKHO2 PLK3 PLXNC1 PNP PPIF PPP1R15B PPTC7 PTGS2 PTPRC PTPRE PTPRJ RAB20 RAB8B
RAP1A RASSF2 RASSF3 RASSF5 REL RELB RELT RESF1 RGS2 RNF149 RNF19B RP11-272L13.4 RP11-310H4.6 RP11-470B22.1 RP11-90O23.1 RP11-925D8.3 RPS2P41 RUNX3 SAMD9 SAMD9L SAMSN1 SH2B3 SIGLEC9 SLAMF7 SLC11A1
SLC12A6 SLC15A3 SLC16A6 SLC31A2 SLC43A2 SMCHD1 SMG1P2 SOCS3 SOD2 SP3 SPOPL SPTY2D1 SSH2 STAT1 STK4 STX11 TAP1 TFEC THEMIS2 TICAM1 TLR1 TLR2 TLR4 TLR6 TLR7
TLR8 TNF TNFAIP2 TNFAIP3 TNFAIP6 TNFAIP8 TNFRSF14 TNFRSF1B TNIP1 TRAF1 TREM1 TREML4 TRIM25 TYROBP USP12 USP15 VAV1 VCPIP1 WIPF1 ZC3H12A ZCCHC2 ZNF394 ZNFX1 ZNRF2
